Organism: Homo sapiens
Source: DGIdb

Targets (5):
- GMNN (geminin DNA replication inhibitor): DTC
- KDM4E (lysine demethylase 4E): DTC
- NFE2L2 (NFE2 like bZIP transcription factor 2): DTC
- SCN10A (sodium voltage-gated channel alpha subunit 10): blocker; ChEMBL
- SCN5A (sodium voltage-gated channel alpha subunit 5): blocker; ChEMBL

Compound: DIBUCAINE HYDROCHLORIDE
